Term: Hailey-Hailey disease
Species: Homo sapiens
Database: DISEASES (Jensen lab), knowledge channel; confidence from 1 to 5
Description: A pemphigus that is characterized by recurring blistering most commonly occurring in the folds of the skin, particularly the groin and axillary regions, and has material basis in mutations in the ATP2C1 gene that result in loss of adhesion within the skin. Other sites of the body, such as the neck, perianal, and submammary regions, may likewise be affected.
Identifier: DOID:0050429
Synonyms: ATP2C1-RELATED CONDITION; ATP2C1-RELATED DISORDERS; BCPM; benign chronic pemphigus; benign familial pemphigus; familial benign chronic pemphigus
Parent terms: is a autosomal dominant disease; is a Genetic Skin Diseases; is a pemphigus

Genes annotated directly (1):
- ATP2C1 (ATPase secretory pathway Ca2+ transporting 1): confidence 5, MedlinePlus
